microRNA set: ZNF767
Species: Homo sapiens
Database: miEAA, NPInter precursor

microRNAs (5):
hsa-mir-181c, hsa-mir-181d, hsa-mir-150, hsa-mir-448, hsa-mir-29c
